JUNB (JunB proto-oncogene, AP-1 transcription factor subunit)
Homo sapiens, ChEA3 tissue library, all tissues

Content: genes co-expressed with the factor in samples of this tissue

Co-expressed genes (300):
ZFP36, CSRNP1, TNFAIP3, KLF2, ARID5A, PER1, TMC8, IL10RA, ARHGEF1, CYTH1, PIK3IP1, BTG1, PPP1R15A, NLRC5, PTGER4, SOCS3, NFKBIZ, ZC3H12A, ARHGAP45, JUND, FOSB, BTG2, GADD45B, CD4, TMC6,
CD6, ARHGAP4, CXCR4, RNF166, SBNO2, CORO7, FMNL1, RASSF5, SUN2, BCL3, DENND1C, FOSL2, ZAP70, RASA3, PIK3R5, NFKBIA, TBC1D10C, MCL1, DUSP2, P2RY8, KDM6B, LRCH4, EML3, RASGRP2, IER2,
RASAL3, PIM3, RIN3, PLK3, TNFRSF14, MYO1G, RELT, TAMALIN, TAGAP, FOS, DGKA, NFKB2, CD5, GIMAP5, TGFB1, KLF13, RELB, PBXIP1, MYO9B, PNRC1, HCLS1, DENND2D, STX11, CD28, LCP2,
AKNA, GMIP, FBRS, TCIRG1, PLCB2, TNFRSF1B, NBEAL2, ADCY7, FCMR, GPSM3, CRTC2, EHD1, GRK2, ARHGAP30, CCDC88B, CCDC88C, ELL, HLA-E, LIMD2, PIK3CD, TRAF3IP3, PRKCH, HLA-A, TCF7, IRF1,
LAPTM5, ATG2A, MLLT6, NLRP1, SPOCK2, IKZF1, EHBP1L1, CH507-42P11.8, TYK2, CORO1A, CEBPB, DEF6, KLF6, DPP7, ACAP1, DUSP1, SIPA1, ARRDC2, LSP1, NOP53, WAS, MGAT1, LIME1, MAN2B1, PARP10,
RUNX3, ARRB2, ELF4, ARHGAP27, CEBPD, IL4R, P2RY10, MAN2C1, ARHGAP9, SF1, HLA-B, AP5B1, ANAPC2, WIPF1, RHOH, SIGIRR, TICAM1, ARAP1, CD3E, HECA, TSC22D3, GPR132, TAP1, STXBP2, DOCK2,
NOD2, ADGRE5, GAK, FGD3, SLC8B1, CYTIP, TRABD, STAT6, CYBA, OGFR, CDC42SE1, TRADD, TYMP, STK10, THEMIS2, ADAM8, PARVG, JAK3, PSTPIP1, LENG8, REXO1, EEIG1, SH3BP1, KDM2A, HAPLN3,
CRTC3, IL16, HELZ2, UBALD2, SGSH, UBA7, GSTK1, MEF2D, GRK6, CYTH4, TMEM63A, SOCS1, ABCA7, PFKFB3, FYB1, PACS1, APOBR, TNIP1, PTPN6, CTB-133G6.1, ITK, ZFP36L2, VSIR, GZMM, LILRB2,
TMEM259, SASH3, MAPKAPK2, KCNQ1, MAP3K3, CSK, STAT3, HDAC10, ATXN7, TRAF1, ETS1, SMAP2, RHOG, DENND4B, ITPKB, USP36, RGCC, ARHGEF18, PPP1R18, GRAMD1A, SELPLG, ITPRIP, DNM2, ANXA11, CLASRP,
TOM1, CD53, FGR, TEPSIN, STAT5A, PTGER2, RAPGEF1, TNFAIP2, ENGASE, TRAPPC10, NR4A1, XAB2, EFHD2, NLRC3, RBL2, MYD88, CACNA1I, PGGHG, IL7R, OSM, NR1H2, SETD1B, EMB, CD247, OSCAR,
RARA, SPI1, CYLD, LGALS9, ABHD17A, MAFK, AC013264.1, RALGDS, NINJ1, EVL, GIMAP1, UNC13D, DOCK8, GIMAP1-GIMAP5, KLF4, ITGAL, CARMIL2, PELI1, DNAH1, SHKBP1, SEPTIN1, NLRP3, PCED1B, TNFRSF25, COTL1,
AP5Z1, PPM1M, HCK, ITGAX, CD48, UBASH3A, CTD-2207O23.3, UNC93B1, PSD4, TXNIP, STING1, NCKAP1L, C5AR1, IL17RA, ANKRD13D, CFP, GPR183, KHNYN, PTPRC, LILRB3, PTK2B, RNF19B, MYLIP, MYO1F, CD37
